abnormal eyelid aperture
Mus musculus (genes given as human orthologs), Harmonizome dataset MPO Gene-Phenotype Associations

any anomaly in the normal distance from one eyelid to the other, or closure of the eyes (Mammalian Phenotype Ontology, MP_0003671)

Link: http://www.informatics.jax.org/searches/Phat.cgi?id=MP:0003671
Set type: phenotype
Association: gene-phenotype associations from phenotyping studies of knockout mice
Measurement: association by various assays depending on phenotype

Genes (39):
- CDO1 (cysteine dioxygenase type 1)
- CHRNA3 (cholinergic receptor nicotinic alpha 3 subunit)
- CLEC16A (C-type lectin domain containing 16A)
- CTNNB1 (catenin beta 1)
- DLK1 (delta like non-canonical Notch ligand 1)
- EDA (ectodysplasin A)
- EDARADD (EDAR associated via death domain)
- EHD1 (EH domain containing 1)
- FGF10 (fibroblast growth factor 10)
- FOXP3 (forkhead box P3)
- FRAS1 (Fraser extracellular matrix complex subunit 1)
- GAS1 (growth arrest specific 1)
- GRM1 (glutamate metabotropic receptor 1)
- IKZF2 (IKAROS family zinc finger 2)
- IRX5 (iroquois homeobox 5)
- KDM4B (lysine demethylase 4B)
- KLHDC2 (kelch domain containing 2)
- MSX2 (msh homeobox 2)
- MYSM1 (Myb like, SWIRM and MPN domains 1)
- PITX3 (paired like homeodomain 3)
- PRKCH (protein kinase C eta)
- PRMT3 (protein arginine methyltransferase 3)
- PTK7 (protein tyrosine kinase 7 (inactive))
- PTPN2 (protein tyrosine phosphatase non-receptor type 2)
- RARA (retinoic acid receptor alpha)
- RARB (retinoic acid receptor beta)
- RARG (retinoic acid receptor gamma)
- SCD (stearoyl-CoA desaturase)
- SFN (stratifin)
- SIRT1 (sirtuin 1)
- SIRT6 (sirtuin 6)
- SLC39A13 (solute carrier family 39 member 13)
- SLX4 (SLX4 structure-specific endonuclease subunit)
- SOAT1 (sterol O-acyltransferase 1)
- SPNS2 (SPNS lysolipid transporter 2, sphingosine-1-phosphate)
- TGFA (transforming growth factor alpha)
- THBS1 (thrombospondin 1)
- TMC8 (transmembrane channel like 8)
- TRPC4AP (transient receptor potential cation channel subfamily C member 4 associated protein)
